Disease: spermatogenic failure 52
Species: Rattus norvegicus
Database: Rat Genome Database disease ontology annotations
Description: A spermatogenic failure that is characterized by non-obstructive azoospermia resulting from meiotic arrest at the spermatocyte stage that has material basis in homozygous or compound heterozygous mutation in C14orf39 on chromosome 14q23.1.
Identifier: DOID:0112270
Synonyms: SPGF52
Parent terms: is a autosomal recessive disease; is a spermatogenic failure; is a azoospermia
Evidence codes: ISO sequence orthology

Genes annotated directly (2):
- Scarf2 (scavenger receptor class F, member 2): ISO from OMIA PMID:27187611
- Six6os1 (Six6 opposite strand transcript 1): ISO from OMIM; ISO from ClinVar PMID:25741868
